protein localization to lysosome (GO:0061462)
Drosophila melanogaster, FlyEnrichr library GO Biological Process GeneRIF Predicted zscore

Set type: genes predicted for the term from their co-expression with genes already linked to it

Genes (33):
- C3G (C3G guanyl-nucleotide exchange factor)
- CrebB (Cyclic-AMP response element binding protein B)
- raw (raw)
- ens (ensconsin)
- aux (auxilin)
- fray (frayed)
- l(2)gd1 (lethal (2) giant discs 1)
- Graf (GTPase regulator associated with FAK)
- sau (sauron)
- puc (puckered)
- Pak3 (Pak3)
- cg (combgap)
- Deaf1 (Deformed epidermal autoregulatory factor-1)
- babo (baboon)
- Pak (p21-activated kinase)
- Stam (Signal transducing adaptor molecule)
- mop (myopic)
- Hr96 (Hormone receptor-like in 96)
- Su(dx) (Suppressor of deltex)
- Sara (Smad anchor for receptor activation)
- HDAC4 (Histone deacetylase 4)
- pes (peste)
- RtGEF (Rho-type guanine nucleotide exchange factor)
- Jra (Jun-related antigen)
- Rab35 (Rab35)
- Hip14 (Huntingtin-interacting protein 14)
- cpa (capping protein alpha)
- MTF-1 (Metal response element-binding Transcription Factor-1)
- Sec6 (Secretory 6)
- Rab6 (Rab6)
- Dd (Dullard)
- GlcT (Glucosylceramide synthase)
- hep (hemipterous)
